L-seryl-tRNA(Sec) selenium transferase activity
Pseudomonas aeruginosa PAO1, Gene Ontology annotations

Catalysis of the reaction: L-seryl-tRNA(Sec) + selenophosphate = L-selenocysteinyl-tRNA(Sec) + H2O + phosphate.

Identifier: GO:0004125
Synonyms: cysteinyl-tRNA(Ser) selenium transferase activity; L-seryl-tRNASec selenium transferase activity; selenocysteine synthase activity; selenocysteinyl-tRNA(Ser) synthase activity
Parent terms: is a selenotransferase activity; is a catalytic activity, acting on a tRNA
Aspect: molecular function
Evidence codes: IBA biological aspect of ancestor; IEA electronic annotation

Genes annotated directly (1):
- selA (selenocysteine synthase): enables, IEA; IBA
